TIGD5 (tigger transposable element derived 5)
Homo sapiens, ChEA3 tissue library, circulatory

Content: genes co-expressed with the factor in samples of this tissue

Co-expressed genes (300):
ZNF646, PPP1R37, ZBTB17, ZNF324, ZNF71, PWWP2B, GALK1, IRF2BP1, BRF1, ZNF205, TSSC4, AARS2, TNIP2, UBE2O, PHRF1, TOP3B, PPP1R26, ZNF79, ZNF324B, ZNF282, POLG, BRPF1, SLC26A1, ZNF48, RNF31,
PNPLA6, STRIP1, ZBTB42, CAPN10, LZTR1, PKN1, PIAS4, TMEM121, CTDP1, TMEM250, ZNF74, DGKQ, ZSWIM3, BRD1, P4HTM, TIMM29, FBXL14, ZSCAN2, TTC38, RBM10, ARHGEF18, TPGS1, FCSK, FBXL19, SELENOO,
BORCS6, BCAR1, FBXW5, KLHL26, UNC45A, PEX10, TRIM65, CACTIN, DNAJC5, ARMC5, HGS, MIGA2, TRAPPC5, INTS5, RPUSD2, GUCD1, MEX3D, NAIF1, WDR24, LRRC14, SLC35E4, HAGHL, DHX30, PLCB3, TOR4A,
FZR1, QRICH2, CTU1, RABEP2, MON1A, MIEF2, ME3, SCRIB, ZNF653, FAAP100, APBA3, ZNF775, LLGL1, TRMT2A, OGFOD2, ESRRA, PPP1R3F, NFKBIL1, GPSM1, HEXIM2, PFKL, PPP4C, FAM50B, ZNF574, STK11,
ZBED1, FAM131A, CCDC142, EDC4, ZNHIT2, SBF1, VPS37D, THAP11, HPS6, FLII, ZNF696, PAOX, NEURL4, SMARCD2, AC093724.2, PLEKHG4, LMNA, DAPK3, MAD1L1, ZNF517, ZFYVE28, TRIM46, CPLANE2, RP11-235E17.2, APBB1,
FUZ, ZNF672, KEAP1, AEN, UBTD1, ZBTB45P1, SGSM2, TCAF1P1, HSD11B1L, POLRMT, TRIM35, VPS51, MPST, ZNF771, ACTL10, OVCA2, CUL9, RNF40, LRSAM1, HSD17B1, ZDHHC24, MAPK12, FOXK2, OSBPL7, ECSIT,
ZBTB48, ZNF687, VILL, RAB40C, ETNK2, HPCAL1, EPHB2, DEAF1, WDR25, AP5B1, CASTOR2, OPRL1, STK25, EME2, DALRD3, PTCHD3P1, INPP5E, PRKAR1B, TBC1D29P, RHPN1, IP6K1, PDLIM4, ANKRD54, ZNF581, ABHD16A,
TMEM102, RECQL5, FES, ZC3H10, MOB2, HTRA2, SPSB3, USP19, YJU2B, SIPA1, CBARP, POMT1, NPLOC4, MARCHF2, TUBGCP2, BBC3, PATZ1, USF1, ANKRD13B, PLEKHG5, CDK9, DIDO1, ELMO3, ACTR1B, RBM14-RBM4,
SLC33A2, MUS81, C19orf44, GCC1, LRRC47, JMJD4, SCARF1, RNF166, EXOC7, PHOSPHO1, EEF2, LRRC24, KIF1C, TRIM68, B3GALT6, KANK3, KIAA2013, ESS2, CPSF1, TBL3, ZNF768, ALKBH4, BTBD2, KRT19, FNDC11,
TYK2, RP11-262H14.5, RFLNA, SH3TC1, VPS18, CTB-50L17.10, CTBP1, GTF3C1, SH3RF3, CCDC102A, EXD3, FSD1, ZNF526, LEMD2, CCDC71, OXLD1, ZNF787, EHMT2, DNM2, CNP, TXNRD2, CACFD1, PACS2, DVL2, PLEKHF1,
CAPN15, SCO2, BCR, SNAPC4, ZNF710, INTS1, KLHL18, RPTOR, E4F1, SDCBP2, TAOK2, CERS1, TECPR1, TINAGL1, LYL1, NR2F6, PGS1, FAM171A2, FBXW9, ZKSCAN4, ABHD17A, GNA11, GMPPB, EVA1B, XAB2,
CSNK1G2, MTCH1, ZNF316, FLYWCH1, IFT140, LMTK1, NAGS, PPP6R2, CLPB, TPRN, CAVIN1, KLHL25, SLC9A5, ENKD1, COMT, OSBPL5, TBC1D22A, ZNF524, TRABD, YIPF2, MIB2, TTC36, ORAI1, RGS19, HEXD
